non-functioning pancreatic endocrine tumor
Caenorhabditis elegans, Alliance of Genome Resources disease annotations

Identifier: DOID:7698
Synonyms: Non-functioning endocrine pancreatic tumors
Parent terms: is a pancreatic cancer; is a islet cell tumor
Evidence codes: IEA electronic annotation

Associated genes (1):
- cdk-4 (Cyclin-dependent kinase 4 homolog): marker via orthology, IEA based on CDK4 (Hsa), CDK6 (Hsa)
